protein localization to nucleoplasm
Rattus norvegicus, Gene Ontology annotations

A process in which a protein is transported to, or maintained in, a location within the nucleoplasm.

Identifier: GO:1990173
Synonyms: protein localisation to nucleoplasm
Parent terms: is a protein localization to nucleus
Child terms with annotated genes: protein localization to nuclear body (1)
Aspect: biological process
Evidence codes: IEA electronic annotation; ISO sequence orthology

Genes annotated directly (2):
- Nop53 (NOP53 ribosome biogenesis factor): involved in, IEA; ISO
- Tbrg1 (transforming growth factor beta regulator 1): involved in, ISO

Further genes annotated to more specific terms (1):
- Wrap53 (WD repeat containing, antisense to TP53)
